negative regulation of protein metabolic process
Mus musculus, miEAA, miRPathDB GO Biological process mature

microRNAs (5):
mmu-miR-1936, mmu-miR-3080-3p, mmu-miR-34b-3p, mmu-miR-133b-3p, mmu-miR-1905
